500 genes up-regulated by SARS-CoV-2 in human H1299 cells at 4h from GSE148729 mock
Homo sapiens, Enrichr library COVID-19 Related Gene Sets 2021

Study: GSE148729
Set type: gene sets from coronavirus studies: infection signatures, host interactors and screen hits
Resource: https://maayanlab.cloud/covid19/

Genes (488):
CETN2, BCAR3, CTAGE4, ZHX1, COQ10B, JOSD1, DONSON, NFKBIB, HS6ST1, ACAT2, SPRYD4, LOC102724560, NDUFAF2, CHN1, GTF2H1, SDC4, MAP1LC3B2, NNAT, FURIN, CASP3, VPS37B, TLDC2, DDX3X, PDHA1, GPX4,
PCDHGA10, PEA15, NFKBIE, FBXW7, ERRFI1, ZNF229, RBM19, ACTG1, TUBB2A, ZNF493, YEATS4, WNT9A, TRIM22, MMP1, RPL38, ITGAM, DDX43, ASB6, DNAJC14, LHFPL4, HEXIM1, G0S2, NBPF12, PMEPA1, CFLAR,
SSTR2, ITGB6, HDHD3, TLK1, NFKBIA, GFI1B, PHC2, PXDC1, PARS2, SNRPA, ZFHX3, TRIM26, PJA2, FAM217B, SCNN1A, UCK1, SLC6A17, BCL7B, SOBP, POTEE, ELL2, SLC9A4, EXOG, ZBTB20, CKLF-CMTM1,
EPHX2, WNT3, CSNK1G1, BMP2, MYOM3, RPL5, RPL26, HMOX2, PSMC1, PTPRE, GPRC5B, BARX2, FRG1, RPS17, CDC42SE1, LUC7L2, NPM1, TDG, KLF4, PJA1, ZNF641, LIF, PCDHGB1, RIPK4, FGGY,
TUBD1, LMCD1, PET117, SNRNP27, FKBP1B, LSM12, MEF2B, MASP2, POP1, TBC1D3I, IDI1, PCGF5, RRP7A, PSMD13, SEL1L3, CDK13, SZRD1, HBEGF, SLC25A17, ZNF32, MAP1LC3B, PSMG2, SRGAP2C, GLIPR1, IER3,
RPL26L1, ZC3H13, VASP, PTN, ELK3, NDUFB8, PTMS, GCNT2, CNN3, C1GALT1C1, NDUFC2-KCTD14, THAP7, IL17D, PXMP2, KLHL42, UTP23, GTF2IRD1, AP3B2, OTUD7B, ENTPD7, PSMA5, LIN9, RRAD, SGMS2, TTC14,
SMC1B, GTF2F1, HMGA1, AKR7A3, RANBP6, GOLPH3, PCSK5, PTBP1, ADO, NUAK1, ZSCAN12, SMIM11B, LYRM4, GBX2, JRK, F2RL1, SERTAD1, AVPI1, SPINT2, P2RY11, MATR3, SMARCE1, STC1, PELI1, PUS3,
DDIAS, GPR107, PPT1, RDH16, AKAP12, UBE2N, CNBP, NUCLEOLIN, NAB2, TP53TG3, ATP1B1, UQCC5, LATS2, GOLGA6L4, PNPLA8, STX11, CHMP1B, NR4A1, DDX50, SBDS, IK, UIMC1, CREM, ZNF25, TALDO1,
FAU, ZNF347, TMEM229B, DZIP1, SOD1, BEND4, MIEF1, TPM3, JUNB, CCDC47, HERC3, RAF1, SAFB, MAPK6, DENND5B, ZNF518B, VMP1, NDRG4, TP53TG3E, KBTBD11, LENG9, CTNNBL1, NDFIP1, SMAD7, FHL2,
GAGE12F, TMF1, MYBL2, JSRP1, NEDD4, IFIT3, PKM, FAM167A, DDX28, HOXC8, HMOX1, CENPN, YBX1, NXF2B, AFTPH, PLK2, MLLT11, PDAP1, TMEFF1, RASSF5, DUSP1, ALYREF, ZCCHC2, SNRPC, PAIP2,
IL6R, IFI35, FZD4, DKK1, GINM1, ZNF852, COPB2, SLC36A4, TPT1, RPL30, ZNF570, RPL7, SHISA8, GABARAP, MTCL3, PSMB7, MCTP1, WDR1, ROCK2, SSB, KIAA1328, ABHD2, LRRFIP2, TMSB10, ORAI2,
SOCS2, AMOTL2, EXO1, TBPL1, SLC46A1, ARPC2, MDK, WBP11, RELB, FBXO22, RPL11, UXS1, BAZ2B, ISY1, GSTM3, CAP1, IFT81, NUBPL, SCHIP1, FUNDC2, SEC62, BIRC3, DGKG, RPL8, XAGE1A,
CAAP1, LAT2, RPL34, OASL, GADD45A, FOXD1, TMEM38B, SPDYE16, WWOX, OSGIN1, KTN1, CMTM3, ARHGAP31, CDK7, AJUBA, IFT52, POLR2J2, SYN3, MTM1, RPL31, ENC1, HNRNPM, MALSU1, NSRP1, RAB7A,
MAFF, THOC3, RPS12, TMTC1, PA2G4, SUMO2, SAMD15, TRIM38, NMD3, B4GALT1, SERINC1, MRPL21, ABHD18, SYTL2, TPM2, ANKRD23, SPATA2L, PHTF1, ASAH1, JUN, TAGLN2, NDUFS3, SQSTM1, ASAH2B, TXNDC9,
GAGE13, NACA, RAB13, MSX1, TMTC3, TPM4, PSMD9, SURF6, PCDHGB4, BICD1, SMAD5, RBM24, GEM, AKR1B15, GNL2, GOLGA6L22, MED10, TRAF1, CD274, MYC, LRRC8E, RFC3, RAB35, ATP6V1C2, ADD1,
LIN28B, EGR1, CXADR, IL7, ZBED11, CDC42EP2, POU3F2, SNAP29, PRMT9, DENND1B, PKIG, POGK, SNPH, DND1, GPHRA, CCNE2, MAP2K3, RINL, EEF1AKMT1, IFIT1, ZNF346, ZFAND2A, SRSF4, BTBD1, IER2,
XRCC2, PTEN, SACK1F, CBX1, TSPAN9, FKBP8, HNF4G, EHD1, POLR2J, TMEM135, CDC37, KIF1B, VDR, ABCA9, METAP2, ANGPTL4, SEMA3C, ARL14EP, MYL6, PANX1, GSTM4, STON1, F8A3, RAB5C, AMIGO2,
WDR87, KCNK3, DUSP5, GOLGA8T, GJB2, PHF11, ZFP36L1, RPS20, CLTA, PRDM1, RCAN1, DBI, GAGE12G, DTX2, CDK3, RAB43, FRMD6, TRAPPC2L, ANXA6, SCG2, SERPINE1, SLU7, MRPS21, ATF5, RBM15B,
C1D, NUAK2, SCAF11, RPS18, RFFL, TADA2B, GSN, LRP12, SCPEP1, SF3B2, CTTNBP2NL, CCDC106, GAGE1, TNFAIP2, EML1, FOSL2, GALNT13, SUMO1, SRXN1, DTNBP1, MAP3K14, NOMO3, HOXC6, CLTB, LIMA1,
TFE3, LSM11, RPL12, CXCL2, NET1, PDGFC, SAMD9, SFRP1, PTGES3L-AARSD1, RPS26, INO80C, DBNDD2, MEX3B
